# second spliceosomal transesterification activity

Organism: Canis lupus familiaris
Source: Gene Ontology annotations
Aspect: molecular function
Evidence codes: IEA electronic annotation

Catalysis of the second transesterification reaction of spliceosomal mRNA splicing. Ligation of the two exons occurs via a transesterification reaction where the free 3'-hydroxyl group of the 5' exon is the nucleophile attacking the 3' splice site. Non-expressed sequences are now detached from the exons. In cis splicing, the intron is in a lariat structure.

Genes annotated directly (1):
- SLU7 (SLU7 homolog, splicing factor): enables, IEA

Identifier: GO:0000386
Parent terms: is a catalytic activity, acting on RNA
